mechanosensitive monoatomic ion channel activity (GO:0008381)
Homo sapiens, miEAA, GO Annotations indirect mature

microRNAs (106):
hsa-let-7b-5p hsa-miR-100-3p hsa-miR-103a-3p hsa-miR-10b-5p hsa-miR-1202 hsa-miR-1227-3p hsa-miR-1249-5p hsa-miR-1253 hsa-miR-1275 hsa-miR-1278 hsa-miR-1298-5p hsa-miR-1323 hsa-miR-139-5p hsa-miR-15b-5p hsa-miR-191-5p hsa-miR-1910-5p hsa-miR-1911-5p hsa-miR-192-5p hsa-miR-193b-3p hsa-miR-195-5p hsa-miR-217-5p hsa-miR-2355-5p hsa-miR-26b-5p hsa-miR-296-3p hsa-miR-3121-3p
hsa-miR-3121-5p hsa-miR-3145-3p hsa-miR-3191-3p hsa-miR-3194-5p hsa-miR-3202 hsa-miR-324-5p hsa-miR-335-5p hsa-miR-3605-3p hsa-miR-3613-3p hsa-miR-377-3p hsa-miR-3920 hsa-miR-3972 hsa-miR-431-5p hsa-miR-4418 hsa-miR-4434 hsa-miR-4438 hsa-miR-4447 hsa-miR-4472 hsa-miR-4510 hsa-miR-4516 hsa-miR-4525 hsa-miR-455-5p hsa-miR-4635 hsa-miR-4665-5p hsa-miR-4701-5p
hsa-miR-4715-3p hsa-miR-4719 hsa-miR-4723-5p hsa-miR-4738-5p hsa-miR-4779 hsa-miR-4790-3p hsa-miR-5006-5p hsa-miR-5010-5p hsa-miR-506-5p hsa-miR-509-3-5p hsa-miR-509-5p hsa-miR-511-5p hsa-miR-5197-3p hsa-miR-520d-5p hsa-miR-524-5p hsa-miR-548c-3p hsa-miR-548e-5p hsa-miR-548o-3p hsa-miR-5582-3p hsa-miR-5698 hsa-miR-5703 hsa-miR-578 hsa-miR-596 hsa-miR-6127 hsa-miR-6129
hsa-miR-6130 hsa-miR-6133 hsa-miR-622 hsa-miR-625-5p hsa-miR-643 hsa-miR-6504-3p hsa-miR-6507-3p hsa-miR-665 hsa-miR-6732-5p hsa-miR-6752-5p hsa-miR-6757-5p hsa-miR-6760-5p hsa-miR-6771-3p hsa-miR-6797-5p hsa-miR-6807-3p hsa-miR-6832-5p hsa-miR-6840-3p hsa-miR-6842-5p hsa-miR-6870-5p hsa-miR-6873-5p hsa-miR-6878-5p hsa-miR-7110-5p hsa-miR-7111-5p hsa-miR-7151-3p hsa-miR-8485
hsa-miR-873-3p hsa-miR-885-3p hsa-miR-885-5p hsa-miR-892c-5p hsa-miR-92b-5p hsa-miR-940
